Ppargc1b
Mus musculus, miEAA, miRTarBase mature

microRNAs (3):
- mmu-let-7b-5p
- mmu-miR-15a-5p
- mmu-miR-30e-5p
